Organism: Homo sapiens
Source: Enrichr library ARCHS4 IDG Coexp
Set type: genes whose expression correlates most with the named gene across public RNA-seq samples
Resource: http://amp.pharm.mssm.edu/archs4

Genes (299):
RFX3, DIP2A, PNLIPP1, HDAC2, SSBP2, KRT8P43, ELAVL4, RP11-357G3.2, TRIM13, FXNP2, UBTFL11, GPR137C, BTF3L4, DLG2, TOGARAM1, LINC00680, SLC6A20, NTRK3, PHYHIPL, ARL8B, FARP1, DISP3, CACNA2D1, ANK2, DCC,
POLK, ZBTB5, AMN1, ZNF638, NLGN4X, SYBU, ZNF266, PGAP4, MYEF2, RP11-1415C14.3, RP4-809F18.1, IZUMO1, KCTD19, GABARAPL2, SRGAP3, SP4, PTBP2, UNC5D, TEX9, WDFY3, PPFIA2, CCDC148, NRCAM, DLGAP1, GRK3,
SOX11, KIFAP3, GUSBP3, RP1-76C18.1, JMY, PCDHGA11, TRIM49, UBE2V2, GOLGA2P11, FOXG1, TTLL7, FRYL, LLNLF-187D8.1, RRP7BP, ZNF69, ZMYM3, RP11-453E17.4, PCDHA9, NPM1P6, CCDC90B, LRRC37A17P, CELF2, MAP1B, SEZ6, ZNF606,
CEP295NL, PABPC1P11, GNG2, CRISPLD1, QRSL1P3, PRDM2, PGAP1, EPHB1, TCF4, DCLK3, RAD52, RFTN1P1, ZNF804A, UNC13C, FAM168A, TARBP1, SVBP, RPS4XP5, MTCL3, CHEK1, GAPDHP55, CEP95, FGF9, SGIP1, DNHD1,
PDIK1L, VRK2, RPL7P49, ZNF337, NFIA, SRGAP1, SNX27, ADD2, C18orf32, TTC3, RNGTT, BRINP2, REDIC1, CCSAP, ANKRD46, ZBTB41, REEP1, CSMD2, GFY, WNT7A, KLC1, MRPL48, PFN2, NBEA, PAN2,
TMCC1, FBXO21, CCSER1, ACTR3B, MAGEE1, SORBS2, RP11-173A8.2, NAB1, DYNAP, SESTD1, STMN1, PMS2P3, DENR, LRRC3, SCUBE1, SPATA6L, RP11-147I3.1, GSTA4, NREP, CACYBPP1, ADGRB3, NPAP1P3, GDAP1, ZEB1, TMEM254,
ZNF286B, FBN3, DOCK3, DNAAF6, LRRTM4, DEPDC5, MTRNR2L12, PCLO, FAM151B, IL1RAPL1, RP4-673D20.3, TUBB3, INO80C, TIAM2, CTC-359D24.3, SLC8A1, DNER, FEZ1, SNCAIP, SQLE, PMS2CL, HAUS6, FXYD6, GPR4, HEPN1,
SETBP1, RP11-624J6.2, SLC18A1, PTGR3, SMARCD3, BRAF, RPGRIP1L, ADAM18, RP11-631M6.3, PPP3CB, ST6GAL2, BCLAF1, KLHL24, TSPAN3, DENND5B, CRMP1, RP11-203I2.2, HAUS6P1, RP11-9J18.1, RP11-15G8.1, TENM4, ZNF292, PTPN4, CTC-498M16.3, MAP2,
CLASP2, CDK19, SLC22A25, ZSCAN12, GDPD1, RP11-1415C14.4, ROBO2, BHLHE22, ISLR2, FBXL2, NADK2, VN1R76P, BNIP3P27, B3GALT2, SLC9C2, LZTS1, KCNH5, RAP2C, PXYLP1, APC, CHORDC1, WSB1, CRB1, EPHA5, ZNF91,
INSL6, SPAG7, TUBA1A, LONP2, SELENOT, TRIM2, LIN7B, SEL1L3, RAPGEFL1, ZNF253, FAM110B, RBM48, KHDRBS2, ARMH4, MROH3P, SPATA12, FZD3, SSR1, SAMD4B, VWC2, APOL4, MTND2P26, HLA-L, NUDT3, LRRC49,
RTN1, RP11-526D8.11, PTCHD1, AC026248.1, MLLT11, TSEN2, UBR1, LRP8, KCTD20, RP11-124L9.1, CACNB4, SSTR2, AC002429.5, FAM78B, RORB, DPYSL2, GHRL, KALRN, MN1, SACK1C, CXADR, REC8, TMEM131, LYARP1, SAMD14,
OLA1P3, NOL4, SNAP91, ANKRD34A, LRRC4C, SAMTOR, RUFY2, CLVS2, SS18L1, RO60, CDK4P1, ZNF829, CSPG4P5, ZSCAN30, SH3BGRL2, FNBP1L, NCAM1, MED31, MYO16, SOX6, ZNF471, NYAP2, FAM13A, LRRC7

Gene set: KCNH7 IDG ionchannel ARCHS4 coexpression
